Transcription factor: IRX4 (iroquois homeobox 4)
Species: Homo sapiens
Database: ChEA3 tissue library, pancreas
Content: genes co-expressed with the factor in samples of this tissue

Co-expressed genes (300):
RP11-555K2.1, KCNJ18, IGHVII-44-2, SAGE1, PPDPFL, CPS1, RP4-761I2.5, MED15P8, MARK2P11, FAT2, RP11-666A20.3, RP11-555K2.2, LA16C-2F2.5, EPPK1, IGHV7-40, CALML3, AC009477.7, SERPINB3, WNT3A, CNR1, SLCO1C1, LAMB4, CTB-47B8.5, IGHVIV-44-1, NOTCH3,
THSD4, RASSF10, TYRL, RP11-495P10.9, FZD10, CTD-2135J3.4, QRFPR, SERPINB13, FGF21, QRSL1P1, ZNF750, IL20, PLEKHG4, SLC7A5, STC2, KRT17, KCTD15, SP6, TRIB3, RP11-754I20.1, DMRT3, GPR141, MOCOS, RP11-374M1.11, BAGE5,
OR8K4P, HR, NF1P10, RP11-373A6.1, HLA-U, YAP1, RP11-167P22.5, RP11-49I11.3, RP11-666O2.4, POLD2P1, CNOT6LP1, DGKZP1, RBMXP4, NRARP, TP63, HSPA8P13, FOXD3, TPBG, SMOX, RHOV, CBX4, KRT17P3, SLC6A15, RP11-288C17.1, VCX,
FASN, CH507-42P11.8, DSC3, KRT83, ADARB2, ASS1P11, CTB-60B18.23, CCDC97, CYP4F27P, RPRM, CT45A5, NOTCH1, VIT, ITPRIP, LTBP4, GJD3, MMP17, CT83, TLNRD1, DLG5, RP11-746M1.8, KCNG1, RP11-146E13.5, BCAM, SPDYE14,
NKX2-1, AKAP8P1, RP11-632C17__A.1, RP11-776K3.1, RPS2P5, RP11-267M23.5, CHAC1, HMX1, PCDHB6, ASS1, SPOCK1, KRT17P6, RP13-492C18.1, RP11-261C10.8, MEGF8, RARRES1, GDF10, KIF26A, MEIS3P1, RNF145, CRTC3, KSR1, RAET1G, SOX12, SP9,
IRX3, TNPO1P2, SLC7A1, CELSR1, FNDC10, MAML1, EPGN, SLC3A2, RP4-738P11.3, PCDHA11, MLNR, PDF, KCNH4, TBX18, TBX1, RP11-143E21.1, ANKRD9, SLC6A9, CHRNA9, TGM1, RP11-666O2.5, TP73, SLC24A3, CAMSAP2, RP11-502M1.1,
TRIM29, STC1, SLC1A5, DSG3, CEBPB, BNC1, ZBED1, RHOBTB2, SPHK1, ROR2, JAG2, FAM168B, NF1P8, TBC1D9B, IGF1R, FAM27D1, IL11, SETD1A, HP, YKT6, SOX30, CIC, YY1, HOXD8, ZNF628,
PANX2, ADCY3, CBARP, USP31, ZNF598, FAR2P4, TLE3, RP1-85D24.2, IRF6, SOWAHC, RP4-738P11.4, EEF2, BAHD1, SLC6A14, SPRED2, TRAF3, CHSY1, SOX15, ZNF865, TRIM28, NXPH4, LAMA5, BCRP8, STK35, TIGD5,
SGTA, SKI, UBE2M, AC113404.1, GARIN5B, BP-2171C21.4, PTPN9, WDR45B, DHCR24, RP13-492C18.2, PALM, SREBF1, KCMF1, FOXK2, SHANK2, XPR1, HNRNPUL1, TDRD5, INHBE, ARHGEF4, SMIM13, BEND3P3, AC008834.2, TMEM185B, ISL2,
B3GALT6, B4GALT1, AP000705.6, MARCHF11, AKT1S1, TENM2, PKP1, NKX2-8, SNX18P23, MAPKAPK2, MAFG, EGFR, AGRN, ZNF687, MGAT1, NELL2, LARP1, RP11-261C10.7, ZNF853, GNA12, ZNF219, RAB11FIP5, HCFC1, SREBF2, RNF187,
RP11-81M19.3, ZSWIM9, IRF2BP1, PPAN-P2RY11, CYP27B1, DHCR7, FAM181A, SLC39A6, KLF13, SLC25A15P3, DNAJC5, PXDC1, HAS1, HMGB3P24, PCDHB11, LONP1, CTB-60B18.22, PRSS36, FZD9, RP11-603B24.2, RND3, ASIP, C22orf15, CTDNEP1, FOXF2,
RP11-340I6.11, CENPB, ETS2, RNF44, ITPRIPL2, INHBC, TUSC1, FUS, PHC2, HUS1B, ZNF503, GAA, ZNRF2P1, SACK1G, SPRED1, SPMIP9, ZFP64, WNT9A, MTHFD1L, ERF, ALKBH5, NFKBIB, EPAS1, SNX18P7, DDX21
